Gene set: PMC3193409__F4
Species: Homo sapiens
Database: Harmonizome dataset PFOCR Pathway Figure Associations 2024
Description: Expanding role of ubiquitination in protein kinase activation in diverse NFKB pathways (Pathway Figure Optical Character Recognition, )
Study: PMC3193409
Link: https://pfocr.wikipathways.org/figures/PMC3193409__F4.html
Set type: pathway
Association: protein-pathway associations extracted from figures in published literature
Measurement: association by literature curation

Genes (14):
- BCL10 (BCL10 immune signaling adaptor)
- TAB3 (TGF-beta activated kinase 1 (MAP3K7) binding protein 3)
- ATM (ATM serine/threonine kinase)
- CD4 (CD4 molecule)
- TRAF3 (TNF receptor associated factor 3)
- TRAF2 (TNF receptor associated factor 2)
- TRIM25 (tripartite motif containing 25)
- TRAF6 (TNF receptor associated factor 6)
- TAB2 (TGF-beta activated kinase 1 (MAP3K7) binding protein 2)
- TBK1 (TANK binding kinase 1)
- TAB1 (TGF-beta activated kinase 1 (MAP3K7) binding protein 1)
- MALT1 (MALT1 paracaspase)
- IRF3 (interferon regulatory factor 3)
- MAVS (mitochondrial antiviral signaling protein)
